Disease: retinitis pigmentosa 72
Species: Danio rerio
Database: Alliance of Genome Resources disease annotations
Description: A retinitis pigmentosa that has material basis in mutation in the ZNF408 gene on chromosome 11p11.
Identifier: DOID:0110395
Synonyms: RP72
Parent terms: is a autosomal recessive disease; is a retinitis pigmentosa
Evidence codes: IEA electronic annotation

Associated genes (1):
- znf408 (zinc finger protein 408): implicated via orthology, IEA based on ZNF408 (Hsa)
